Transcription factor: Gabpa (GA repeat binding protein, alpha) (part 1 of 2)
Species: Mus musculus
Database: TFLink, small- and large-scale evidence

Targets (6210):
Atp6v1e1, Mtmr6, Pus10, Trim41, Atp2c1, Palb2, Cdipt, Trub2, Ywhaz, Gtf3c4, Lcorl, Tmem259, Map2k6, Bora, Atmin, Il3ra, Xpo6, Son, Etfrf1, Otud6b, H2ac22, Oxnad1, Chpf, Rbbp4, Zfp326,
Cpsf3, Rpp30, Ext1, Ccdc122, Dcps, Calb1, Zpr1, 2010315B03Rik, Dtwd1, Polr2g, Arrdc1, Cdc14b, Tln1, Rbm5, Zc4h2, Scly, Polr2l, Gpbp1l1, Imp4, Capza2, Ipo4, Rbbp5, Klf2, Stk40, Tma7,
Sidt2, Kat2a, Creld2, Ak2, Uck1, Lrif1, Pgbd5, Ccdc9, Frmd8, Rpl30, Dolk, Zbtb34, Mad2l2, Pir, Drc2, Sirt2, Tulp4, Ddx20, H2ac8, Ndufa5, Slc17a6, Ddit4, Esd, Rnf14, Ntmt1,
Rnf166, Zmat3, Aamdc, Tmem258, Atxn7l3, Litaf, Mrpl58, Adh5, Ap3s1, Stx1a, Hdac10, Agpat2, Dnai4, Katnb1, Slc35a5, Med29, Traf4, Sap30, Uqcr11, Pou6f1, Xxylt1, Kif15, Pip4p1, Pcbp3, Def8,
Phf23, Taf9, Extl3, Ptbp1, Unc119, Cc2d1b, Vps39, Styxl1, Spdye4b, Fam98a, Mnd1, Eef1akmt1, Emd, Brf2, Mmaa, Fcrl2, Wipi2, Capzb, Zdhhc13, Swsap1, Ap2m1, Map3k7, Rab7, Akr1c13, Zfp560,
Gdap2, H13, Ctla2b, Cyb5d2, Abcd4, Ubald1, Nfix, Moap1, Coq10b, Il4i1, Gga3, Dcp2, Pdlim7, Lemd3, Plpp6, Eid2, Pgpep1, Snip1, Nfatc2, Slc38a7, D17H6S53E, Ccny, Itpa, Cttnbp2nl, Zscan20,
Usp8, Actl6a, Map9, Aga, Gm15446, Nubp1, Nfx1, Xntrpc, Nop16, Eapp, Or51h7, Ankle1, Gmppb, AI182371, Gabrb3, Utp14a, Tyw3, Rnf4, Arv1, Mocs1, Kdm8, Fancl, Zfp975, Golga3, Farsb,
Bcas3, Mrps33, Ids, Faf2, Smg6, Pofut1, Slc29a2, Lrrc40, Zfp617, Rnf6, Lrrc56, Slc25a19, Svopl, Nkiras2, Uso1, Rpl37a, Ctu1, Ap1ar, Caskin2, Ppp1r13l, Mthfr, Zdhhc7, Zbtb43, Gins2, Khdrbs1,
Fdps, Klf9, Wdr24, Pik3r4, Gmppa, Btrc, Magohb, Rlf, Tada2b, Cenpp, Fbxw11, Mbtps2, Aldh7a1, Tceanc2, Cdc27, Znhit3, Zfp950, Srpra, Map3k10, Zfp335, Man1a2, Slf2, Chek1, Bbs10, Tdp2,
Ccl6, Ddx27, Nipsnap3b, Per2, Taf4, Micu2, Rptor, Hmgcs1, Ccdc69, Rmi1, Slc27a4, Bcl2l11, Fam163b, Ddx21, Dynlrb1, Pgd, Ints3, Tm9sf3, Ess2, P2ry12, Gtpbp6, Susd3, Strip1, Rplp1, Kif3b,
Eif1b, Naip2, Tbc1d8b, Cdip1, Rps6kc1, Rmdn1, P2rx1, Snrpb, Arl5b, Ocel1, Borcs8, Dcun1d3, Zfpl1, Bola3, Trappc11, Ppp6r3, Dnajc28, Mrps9, Zfp787, Baz1b, Klhl42, Gnl2, Zbtb37, Cmc2, Rsph3b,
Kpnb1, Tgif2, Ddx49, Nicn1, Msl3l2, Tbc1d22a, Ppt1, Ccdc167, Naxd, Mrps34, Mrpl39, Slamf9, Ranbp17, Pmm2, Gabarap, Sez6l2, Txndc17, Fastk, Hpn, Zdhhc21, Ggps1, Brwd3, Adgre5, Ubtd1, Igkv2-137,
Acbd5, Eif4a1, Tas1r1, BC024978, Zfp830, Rnf24, Ggact, Cul3, Tfap4, Spata6l, Secisbp2, Maf1, Lrrc46, Btd, Psmf1, Abhd17b, Aim2, Pik3cg, Ankzf1, Brip1, Grpel2, Ift172, Mrpl40, Evi2a, Asphd1,
Glud1, Rwdd2b, Sec24c, Abhd12, Mrgbp, Phospho2, Sugct, Cep89, Gpr132, Zfp738, Nudt17, Acad10, St13, Dnajb4, Coro1b, Dph5, Pom121, Atp6v1d, Cog8, Spef1, Ago3, Gtf3a, Ercc6, Rassf5, Atg7,
Ddah2, Dot1l, Maskbp3, Zfp263, Zfp113, Gm2381, Sfxn5, Ggt7, Cirsr, Tmem167b, Nfat5, Rbm33, Gtf2i, Zfp46, Zfp111, Ppia, Bbs9, Sptbn1, Cmas, Rpp38, Med19, Ca9, Kdm5d, Phf14, Map4,
Taok3, Ttc16, Cox8a, Zfp790, Gltp, Nckap5l, Jmjd8, Tnfaip3, Tubb5, Vps25, Prelid1, Kif22, Rbm7, Ikbkg, Smim11, Bloc1s1, Dnhd1, Sub1, Cemip2, Mrps5, Dgkz, Kbtbd6, Zfp595, C8g, Rab2b,
Tbrg1, Per1, Acad11, Letm1, Srcap, Zc3h3, Zfp629, Ndufaf7, Mrpl48, AA474408, Wbp2, Jpt1, Eif3a, Eef1d, Otud5, Tlr4, Arhgap9, Ap5s1, Llph, Klc4, Casc3, Vwa8, Tor1aip2, Nsun5, Ccnk,
Ost4, Kmt2b, Hus1, Hps1, Cenpn, Helz2, Pum3, H2bc4, Zfp28, Heatr5a, Bccip, Raly, Fem1a, Arid4a, Snhg16, Ftsj1, Tmem74, Mafg, Tars2, Myo1b, Ablim3, Yipf4, Stx5a, Myl6, Fbxl15,
Nr2c1, Uvssa, Agfg1, Tsen54, Zfp772, Rcbtb1, Fbxo36, Zbtb22, Akap7, Srd5a3, Fbxo9, Zfp708, Slc39a3, Nucks1, Usf1, Etv3, Tada3, Zfp322a, Trmt2a, Cog4, Rtel1, Stx8, Gfus, Mettl5, Gtf2e1,
Kmt5b, Pdcd7, Ptrhd1, Saraf, Srsf6, Xpc, Spred2, Extl2, Ppm1f, Sfxn1, Tmem38a, Map4k2, Gusb, Rfng, Inpp5a, Kdsr, Nasp, Srp19, Tmem147, Ebp, Tmem126a, Atp10a, Sgsm3, Ugcg, Rpl27a,
Atg5, Psmg1, Nsmce4a, H2ac11, Nqo1, Mast3, Prps1, Mtrex, Dctn3, Psmb3, Syvn1, Gm26965, Uqcrfs1, Zfp93, Psme1, Tacc3, Ahctf1, Nup54, Pacrgl, Scaf4, Cenpu, Larp4, Cdca4, Anapc2, Cbx1,
Sart1, Sephs2, Actn3, Tcp1, Ift56, Zdhhc16, Trappc2l, Skic8, Nsfl1c, Pbld2, Bag4, Riox2, Mapk3, Stt3a, Mbip, Rnf185, Spata24, Ndfip1, Supt6, Gm14410, Cops9, Kxd1, Gm21738, Ash1l, Thg1l,
Ddx39b, Cdk1, Nr4a3, Hdhd2, Ubfd1, Cpeb3, Cep290, Pafah2, Shc1, Ppil1, Strap, Stk10, Txlna, Hmbox1, Atg4a, Psma8, Mief2, Abcf2, Arl14ep, Rbm42, Cyb561d2, Eef1a1, Dpp8, Pdzd11, Wdr53,
Gsto2, Pdlim1, Camta2, Ccndbp1, Ikbip, Katna1, Hsd3b7, Rbm38, Sesn1, Ppp2r5e, Mterf3, Clasrp, Lrrc45, Blmh, Nufip1, Samd15, Micall2, Timm10, Capns1, Eif4ebp2, Spink10, Ssmem1, Kdm4a, Erh, Atp1b3,
Tsen15, H1f4, Epb41l4a, Ago1, Wdr75, Cfl1, Rps27, Ep300, Eif4g1, Arhgef10l, Ndufs7, Il15ra, Hirip3, Tmem87a, Dstyk, Aoah, Sec24d, Hexim2, Bclaf1, Zfp691, Farsa, Wdr46, Zswim8, Ubp1, Shld1,
Rps10, H1f2, Cog5, Ppcdc, Slc25a39, Uba2, Mbd3, Mrpl54, Gosr2, Tm4sf5, Vac14, Fmc1, H2ac4, Eps15, Zc3hc1, Fam107a, Syap1, Ivns1abp, Rnaseh2b, Rprd2, Kmt5c, Impact, Elovl2, Hvcn1, H3c2,
Polr1has, Spns1, Srr, Hnrnph2, Gstm1, Arrdc2, Slc4a7, Nif3l1, Dcp1b, Syt3, Smu1, Cfap36, Fbxo28, Trappc9, Ddx41, Fam13b, Etfdh, Elmod3, Cdk10, Lancl1, Anks1, Me1, Pradc1, Gm11168, Zfp54,
Golga1, Cenph, Xrn2, Rell2, Exoc5, Apbb3, Vps18, Ppp4c, Gramd1a, Actr3, Epm2aip1, Lilrb4a, Rpl18, Mrpl1, Zfas1, Atxn1l, Wasl, Wdhd1, Bloc1s5, Zfp598, Crnkl1, Tra2b, Spcs3, Zfp882, Tmf1,
Parg, Hspa14, Sart3, Zfp7, Kpna2, Mrpl24, Zc3h13, Fbxo6, Slc9a1, Arih1, Ttyh3, Itch, Nup153, Nsd3, Gps1, Nfkbib, Rlim, Zfp64, Pml, Usp11, Gucd1, Adnp2, Ccs, Jmjd6, Fgf4,
Crebrf, Eaf2, Epn1, Abhd4, Gpank1, Tpd52l2, Atp5mc2, Lyz2, Gria2, Tubg1, Cdca2, Dyrk1b, Pigf, Eef1g, Prpf38a, Pld3, Ptpn11, Kif20b, Tfb1m, Rars2, Fbrsl1, Rasl2-9, Mapk8ip3, Cul9, Srsf4,
Gtf3c3, Dnajc27, Rpl9, Atad2, Rida, Stk38l, Thyn1, Mrpl57, Dedd, Lxn, Cd2ap, Pfn1, Pik3c2a, Polm, Wdr93, Lins1, Psma6, Arrdc3, Isy1, Zfp784, Tmem248, Nudt5, Sirt4, Cenpo, 4933406P04Rik,
Plekha1, Lhpp, Cdc20, Timm8b, Tusc2, Jade2, Sult2a8, Zkscan17, Dhx30, Asl, Adck1, Tmub1, Ptpra, Dnajb6, Sec23a, Mapkapk5, Mpc2, Dnajc14, Copg1, Dnttip1, Acly, Ube4b, Camkmt, Tmub2, Nr1h2,
Stambp, Gm42957, Fxr2, Ube2d1, Tyw2, Fbxl19, Jak3, Eif5, Mea1, Odad4, Lrrc58, Cspp1, Rfc3, Ciao2b, Ap3d1, Rps19bp1, Nop53, Psmg3, Ghitm, Zfp418, Rps20, Tnfrsf1a, Snrpb2, Clptm1l, Echdc3,
Ang, Trmt6, Mlh1, Ppp1r21, Phpt1, Rttn, Wbp1l, Cuta, Pin1, Spred1, Ms4a6d, Nlk, Gm10719, Ttc13, Eif2s1, N4bp1, Pde4d, Iftap, Ankrd46, Dux, Elovl1, Rad1, Lsm14b, Cd37, Rpusd3,
Rpl7l1, Tcof1, Pcbp2, Tmem245, Thap2, Plekhm2, Lsm4, Snf8, Ints2, Crbn, Ercc3, Tph2, Smim19, Phka2, Dcp1a, Btbd19, Trrap, Ppm1g, Mapre1, Mrpl21, Nufip2, Cops8, Pnpla8, Lrriq3, Tmem68,
Sp3, Tprkb, Top1, Phactr4, Plagl2, Morn2, Helq, Cpap, Tifab, Tpcn1, Mrnip, Gm28051, Mis18bp1, Rpl23, Cndp2, Coxfa4l3, Chmp2a, Ovca2, Ap4b1, Mycbp2, Mettl13, Gad2, Zbtb8os, Itgb2, Psmc6,
Caprin2, Mtmr12, Zfp58, Cyp4f16, Zwint, Septin7, Nudt13, Tmem183a, Churc1, Csnk2a2, Psmd5, Actr2, Galnt11, Actl6b, Brpf1, Scai, Ehbp1l1, Ttc32, Lypla1, Arhgdib, Ankrd27, Sdr42e1, Rab14, Pomgnt1, Poglut1,
Zfp119a, Cd2bp2, Ppih, Commd6, Hyal2, Fancf, Apmap, Yy1, Arl16, Ccdc87, Clhc1, Npdc1, Marchf6, Adss2, Sdad1, Slc25a14, Copb1, Mark2, Ccdc59, Ppme1, Tm2d3, Lyrm1, Ndufa10, Prmt6, Atp5mf,
Med28, Zfp729b, Zc3h10, Kansl3, Zbtb40, Mier1, Tnfaip1, Fcrl1, Klhdc1, Nlgn2, Dlgap1, Ska3, Pierce2, Clcn2, Snx8, Zswim7, Scrt1, Tnks, Letm2, Iqcc, Trappc13, Mbtd1, Cab39, Enah, Ints6,
Ctdp1, Tmprss12, Desi2, Rsf1, Asf1b, Smurf1, Zfp493, Mtnap1, Zgrf1, Mettl15, Mzt1, Nxt2, Lrwd1, Prdm11, Haus6, Trim27, Hps5, Crkl, Zbtb45, Zfp280c, Atp5pd, Ctdnep1, Nsl1, Tmx1, Gmcl1,
Cnot6, Tgds, Nedd8, Iqank1, Psen1, Vps33a, Ccnyl1, Cops4, Vma21, Mrpl28, Fbxl13, Mterf1a, Mettl3, Ap2s1, Pex1, Vps8, Ppm1a, Sgf29, Uba6, Mrps18b, Pds5a, Rpl35, Sec22c, Vps37c, Ammecr1l,
Tor2a, Zdhhc3, Slx1b, Ubap1, Dmwd, Cfap210, Ppfia1, Dcun1d5, Eif3c, Slc20a1, Rnf26, Psma4, Ncapd2, Zfp114, Hsp90aa1, Plk4, Ppp2r3c, Wapl, Xrra1, Arl6, Cd84, Pusl1, Abraxas2, Slc25a17, Zfp553,
Derl1, Yrdc, Fastkd3, Tff1, Dido1, Top2a, Dlst, Zfp622, Mettl9, Hexim1, Rpl13, Pih1d2, Dnaaf10, Snapin, Mus81, Ube2d3, Ypel3, Serinc3, Zfp932, Fkbp1a, Cldn12, Elac2, Ndufaf4, Ccnc, Ddx1,
Atg3, Gtf2a1, Chchd2l2, Tufm, Cotl1, Phf12, Plekhh1, Zfp12, Sh3gl1, Mrpl33, Rnf144b, Pold3, Zfp580, Casp8, Lrsam1, Exo1, Sike1, Kbtbd2, Coxfa4, Cybc1, Cdnf, Lipt1, Prr14, Shmt1, Ccdc127,
Pigl, Pwp2, Golt1b, Zscan25, Wdr4, Eefsec, Ppt2, Sh3glb1, Foxo3, Nemp1, Rnf113a2, Vcpip1, Lrrc61, Uchl5, Galnt3, Fam3c, Phb1, Pprc1, Msto1, Dzip3, 2700049A03Rik, Ctnnbl1, Utp23, Srebf1, Nop14,
Ythdc1, Crebl2, Mgat1, Akt2, Trpm2, Nudt12, Mrps30, Osbpl8, Ttc4, Tram1, Arel1, Ramac, Tceanc, Tmem115, Skic2, Atxn7l1, Lyl1, Fam219b, Nol9, Slc35a4, Micos13, H2ac23, Slc16a6, Gm10715, Cmpk1,
Kdm5a, Ndufb9, Ginm1, Arl8b, Ccar2, Slc1a2, Mrps23, Hnrnpa2b1, Eef1akmt4, Exosc10, Top3a, Anapc5, Me2, Ywhab, St8sia3, Hsf1, Kcnk6, Eri2, Abcc4, Nmd3, Iah1, Fig4, Chst10, Cnst, Atm,
Cdk5rap2, Rnpc3, Mttp, Fnbp4, Tradd, H2ax, Dbnl, Scrn3, Lbhd1, Mphosph10, Tnpo3, Slc25a32, Nup42, Chrne, Pola1, Acap2, Mtg1, Ankrd42, Arl6ip1, Cox17, Chst14, Ulbp1, Nudt22, Cdc16, Nr2f6,
Pex16, Resf1, Kifc1, Mbd5, Snx5, Sec61g, Tmem179, Zfp706, Ube2j1, Flot2, Zfp239, Hnrnpll, Nup214, Smim8, Nmrk1, Casp3, Mkks, Eif5a2, Actb, Tbc1d17, Unc50, Ranbp2, Ipo11, Capza1, Atp5mg,
Ltn1, Smim33, Ndc1, Trim34a, Cnih4, Slc49a4, Mon1b, Trpc7, Espl1, Pmpcb, Casp2, Polr3c, Zfp747, Klhdc8b, Psmb7, Amd1, Zranb1, Ccdc157, Thap12, Rapgef2, Ifitm2, Birc2, Ddost, Timm9, Thoc1,
Aftph, Tchp, Zfp366, Cox20, Rbm41, Ppp1ca, Cep128, Tmem179b, Ogdh, Uqcrc1, Vmn1r4, Fbxo33, Nol7, Zfp995, Ccdc22, Zfp236, Jagn1, Sh3tc1, Prpf8, Zfp606, Pex11a, Psmb4, Actg1, Xkr6, Numb,
Map1lc3b, Ampd3, Cep152, Exoc3, Mepce, Hnrnpa0, Elac1, Rnf181, Znrd2, Dnajb2, Zfp808, Bag1, Rad54l2, Brca1, Cdin1, Dnmt1, Rasa1, Coasy, Brat1, Cenatac, Serpini1, Gtf3c1, Gpcpd1, Zmynd8, Tut7,
Enkd1, Trappc4, Atp8b2, Coq8b, Psma2, Rpa3, Rab24, Sgta, Pex7, Spef1l, Magoh, Zc3h7a, Gm6871, Med25, Snrnp200, Zfp593, Nsmce3, Mrpl22, Oma1, 4833439L19Rik, Axin1, Dcaf15, Slu7, Gm37988, Ddx42,
Wdcp, Ergic3, Terf2ip, Pik3cd, Gm43738, Stk16, Tmem127, Trappc2b, Ndufb8, Ribc1, Tbrg4, Fads1, Samsn1, Cct6b, Oxsr1, Wars1, Pomk, Romo1, Septin1, Vipas39, Zranb2, Mars2, Lin37, Armh3, Taf8,
Arid4b, Ssna1, Fbxo22, Omg, Septin9, Ric3, Slc35b2, Pcyt2, Nsrp1, Cnot1, Papola, Supt7l, Msl3, Cherp, Gm20503, Traf6, Ppp2r5c, Trmt10c, Relt, Rundc1, Zfp146, Eloc, Wtap, Mdp1, Cryl1,
Vezf1, Snx29, Zfp940, Rbak, Zgpat, Cdc20b, Macrod1, Gm29394, Zmpste24, Psmd2, Cog7, Tmsb4x, Itgb3bp, Rnf113a1, Phf20, D2hgdh, Itih3, Nceh1, Snx1, Rnft2, Ogfr, Rpl32, Pja2, Med18, Pgm3,
Lyrm7, Smarcd2, Fdx2, Eif4a2, Tspyl1, Fv1, Rad51, Ddias, Bsg, Brms1, Tmem19, Dnali1, Chmp5, Zfp748, Nr2c2, Mzf1, Gmeb2, Zfp953, Mcmbp, Tfpi, Adprm, Med15, Akirin2, Snw1, Ccdc77,
Ythdf2, Chek2, Rab23, Anapc7, Snrpg, Zfp384, Asxl2, Mpv17, Pacc1, Rrp12, Fntb, Mfn1, Nelfa, Rrp7a, Lzic, Slirp, Chchd4, Ap5z1, Trmt10a, Rpl34, Naa35, Cars2, Rpl6, Sdf2, Zfp94,
Rab5b, Zhx3, Apex2, Tmem203, Aimp1, Nek9, Brd2, Agk, Armc7, Gm9903, Hira, Fadd, Neil2, Chmp4b, Galnt1, Raf1, Zfp110, Map1lc3a, Brf1, Rnf170, Ctnna3, Fbxo30, Zcchc4, Mapk8ip2, Trappc14,
Chmp7, Gnpat, Rps3, Hnrnpul2, Mrps26, Ercc5, Neurl3, Slc15a3, Cnot2, Prps2, Stx16, Zfp958, Lemd2, Pnpla7, Tsg101, Frmd4b, Ncaph2, Cetn4, Rnf187, Rgmb, Pard3, Zcchc17, Eif3g, Tomm7, Esrra,
Cfap20, Usp33, Fstl5, Rnf121, Higd2a, Timm21, Bptf, Haus1, Zfp369, Psmc4, Ing4, Dbp, Hyls1, Junb, Kptn, Nat10, Ppp6c, Ergic2, Mrps21, Alkbh8, Cabin1, Fam114a2, Gm28042, Cdc34, Mapkap1,
H2ac13, Acad12, Washc3, Tex22, Acyp1, Dnajb9, Bcl10, Arhgap30, Rps6kb1, Ccdc117, Wdr59, Fubp3, Rnh1, Mnt, Rgl1, Prep, Btbd9, Med30, Fpgt, Ptov1, Cpsf2, Tank, Zfp341, Rbm18, Gm28044,
Ttc1, Slc2a1, Llgl1, Cirbp, Vps13d, Fbxl8, Mavs, E2f5, Tardbp, Spef2, Cyrib, Bcl2l12, Mtrr, Cpsf4, Pin4, Eri1, Rab30, Chic2, Rnf13, 4930550C14Rik, Otub1, Slc25a38, Irf9, Tti1, Mtnd6,
Chmp1a, C730034F03Rik, Adamts10, Nop2, Timm17b, Peak1, Zfp658, Sipa1l1, Mga, 1810024B03Rik, Angel2, Evl, Cope, Zfp458, Zcwpw1, Gm28557, Wdr89, Mysm1, Dffa, Zfp729a, Psmg4, Rb1, Zfp961, Skil, Spice1,
Rchy1, Zbtb5, Ppp2ca, Cfap119, Tmem242, Rpl13a, Dcaf6, Tm2d1, Adprh, Ilk, Clba1, Ythdf1, Prkci, Ndufa3, Noa1, Mrpl27, Vps16, Dusp6, Sntg1, Ahsa2, Kat8, Tmem60, Ptrh2, Fyco1, Pemt,
Mcm8, Cops2, Daglb, Gm49486, Pex11b, Srbd1, Ogfod1, Ddx56, Hp1bp3, Tmem214, Hmox2, Antkmt, Foxk2, Tbc1d2, Ddx23, Jrkl, Coq3, Cse1l, Aph1a, Ercc6l2, Bcat2, Wwp1, Gm14325, Sf3a1, Birc6,
Mfap3, Gm26938, Cenpa, Rsl1d1, Osbpl7, Mapk11, Lrpprc, Ctc1, Utp18, Eif1ax, Dgkg, Nrxn1, Yy2, Ndc80, Gtpbp3, Eif2b5, Elp6, Naa50, Zfp677, Trpm8, Bmp2k, Atp5f1c, U2af2, Mapk1ip1, Rnf25,
H2ac21, Atic, Fhip2a, Ppp1r15b, Virma, Med17, Sh3bp2, Tssk6, Tepsin, Rint1, Tomm40, Bmx, Grwd1, Pbld1, 4930524J08Rik, Ube2b, Plekhb2, Senp5, Cntnap2, Gosr1, Nudc, Mrpl13, Mterf2, Rps5, Ccl25,
Cop1, Zfp174, Ect2, Prkrip1, Man2b1, Ccni, Fto, Engase, Atp7b, Tpt1, Rbfa, Ddit3, Akain1, Cuedc2, Fam32a, Nfyc, Fbxo5, Pdcd11, Prdx1, Lrrc28, Noc2l, 2010109A12Rik, Ubiad1, Dctn5, Megf8,
Hat1, Tcf25, Fra10ac1, Mcm4, Chaf1b, Hcfc1r1, Cct3, Tkt, Cstf3, Ankrd13d, Ndfip2, Gpr155, Kifap3, Zfp954, Fbxw9, Atg12, Cdk13, Slc38a9, Nsun6, Atp5mc3, Tmt1a, Hsd17b8, Ift70b, Cdc40, Pgbd1,
Coro1a, Trappc10, Amer3, Orc1, Pomp, Nrde2, Ddx25, Usp38, Cdc42bpg, Pms1, Fcho1, Abce1, Mrpl14, Eif3h, Uggt1, Eif3k, Coq2, Cript, Sap30bp, Ubxn11, Slc37a4, Sdha, AI987944, Sfxn4, Lars1,
Ipo7, Dnajc18, Fbxo46, 4933430I17Rik, Trim35, Ostm1, Nop58, Atp6v1h, Slc35f6, Trp53, Necap2, Arhgef3, Gdpgp1, Ttc33, Tm9sf4, Asb7, Iqce, Zfp40, Zmiz1, Micos10, Rasgrp2, Rps14, Adgrb3, Cyp4v3, Svop,
Sat1, Tmem42, Edc4, Ucp2, Exd2, Mtx1, Acap3, Ctdsp2, Rab5c, Haus3, Chchd2, Galns, Nr6a1, Ctu2, Mrpl51, Vps4a, Paf1, Rnpepl1, Rad23a, Elovl5, Dbf4, Rpl7, Tfpt, Mettl8, Gm28047,
Lsm10, Polk, Hspbp1, Abcf1, Edem3, Dpy19l3, Prpf18, Wdr45, Trmt13, Dazap2, Nme1, Echdc1, Ccdc71, Alkbh1, Setd1a, Gipc1, Acp6, Dtl, Dicer1, Traf1, Surf1, Chuk, Psmb2, Bhlhe40, Hyou1,
Ints14, Cacybp, Nt5c, Nudt1, S1pr2, Fbxl21, Nploc4, Thumpd3, Ccna2, Mettl14, Rnd1, Psmc3ip, Ndufaf1, Dcaf12, Slc25a13, 1700010I14Rik, Pgm2l1, Spg7, Dnaja1, Slc17a9, Fance, Maea, Anxa3, Wdr36, Rapgef1,
Usp12, Prorp, Sel1l, Rtraf, Smc2, Ino80b, Zfp184, Lias, Secisbp2l, Smim17, Mdh1, Sf3a3, Chmp3, B3galt4, Lats1, Znhit6, Josd1, Rbm27, E2f2, Pabpn1, Esco1, Acss2, Ahdc1, Rpgr, Slc39a7,
Ddb2, Dnajc11, Suclg1, Lysmd1, Itgb1bp1, Usp2, Slx9, Slc12a4, Aagab, Mrpl18, Itpr1, Kctd9, Arpc3, Trappc8, Rpe, Ttc39d, Oga, Ddx46, Rundc3a, Cass4, Rnf169, Adam17, Trip4, Stoml1, Prrc2a,
Pde6d, B3galnt2, Srp14, Atp6v0a2, Grk6, Chka, Man1b1, Klk1b3, Zfp446, Zdhhc20, Gm21411, Smn1, Gadd45a, Ano10, Tgfbrap1, Pgap3, Anapc11, Slc1a5, Atp9b, Idnk, Afmid, Cyb561, Ruvbl1, Immp2l, Dera,
Zfp707, Iba57, Exosc4, Slfn3, Mthfd1, Arhgap45, Limk1, Trim68, Ccdc163, Slc25a26, Uqcrh, Eif3l, Trp53rka, Tbcc, Ypel5, Arap2, Akap8, 4930519P11Rik, Aars2, Eloa, Scn2a, Srxn1, Sod3, Ado, Snapc5,
Tmem39a, Tiprl, Plcd4, Il23a, Psma3, Pdcd2, Rpl8, Zfp229, Stam, Cep295, Xtbd1, Frg2f1, Cnpy3, Zfyve16, Tent4b, Zkscan4, Rexo1, Rnf123, Slc25a40, Gtpbp4, Srp72, Med4, Rhot1, Dlgap5, Dmap1,
Wdr25, Aatf, Csk, Sugp1, Mrpl44, Bub3, Pabpc1, Slc2a3, Eif2b2, Ube2v1, Abcb8, H2-DMb2, Nmbr, Thoc2, Mastl, Golim4, Capn10, Glb1l, Nfatc3, Immt, Map1s, Cdc25c, Zfp90, Gnl3l, Rab29,
Fbxl18, Nmt1, Arid2, Borcs5, Dis3, Arfip1, Slc5a11, Hmbs, Aspm, Psmd1, Dus4l, Il1rn, Yars1, Pcyt1a, Ufm1, Ubr2, Eif4a3, Dus1l, Akr1a1, Itsn1, Arhgap19, Atp6v1c1, Ddx51, Tigar, Fbxl17,
Idh3g, Col15a1, Or51g2, Plpbp, Rps6ka3, Zfp668, Zfp639, Gm20390, Arhgap1, Pwp1, Nkiras1, Cant1, Oprm1, Ctnnb1, Alkbh3, Taf1, Wdtc1, Puf60, Drosha, Gcc2, H2aj, Usb1, Klhl8, Sypl1, Sirt3,
Taco1, Ltv1, M6pr, Ash2l, Arfgap1, Pmf1, Angel1, Spta1, Rabac1, Arpc5, Ercc6l, Lsm2, Pphln1, Mettl2, Mrm1, Ttc39b, Hras, Ggnbp1, Cptp, Pcid2, Slc52a2, Wiz, Polr3f, Blm, Tmem267,
Cnnm4, Esco2, Phxr2, Slc35b3, Tfrc, Snx17, Prpsap1, Tprn, Ttc21a, Bud31, Pick1, Znhit1, Tomm5, Txndc15, Qng1, LTO1, Tex261, Psmd4, Toe1, Fam193a, Setd6, Wdfy1, Ppib, Fanci, Mcts2,
Mrps18c, Sowahc, Ndufaf3, Zfp512, Wrnip1, Mycbp, Edc3, Ufsp1, Uqcc4, Mdh1b, Vat1, Cilk1, Armc6, Fkbp2, Rnf115, Vps35l, Zbtb38, Ulk4, S100pbp, Ttc21b, Ttk, Arl6ip4, Dpagt1, Slc3a2, Abcg3,
Taf6, Pcif1, Mcm10, Bnip2, Med7, Gstcd, Psmd10, Arfip2, Zfp558, Asf1a, Zfp871, Tmem208, Nr1d1, Tmem184c, Ints5, Taf1a, Ripor1, Ptgr3, Dclre1a, Psmb6, Bod1, Tmem128, Tab2, Atad3a, Snrpe,
Ccdc86, Zfp874b, Meak7, Nsmce1, Ubxn8, Thap7, Aplf, Ift80, Evi5, Shprh, Rbm10, Wdr26, Atl3, Aspscr1, Clptm1, Rpl10a, Mcrs1, Zfp667, Rnf214, Ambra1, Aurkb, Nxph1, Fahd2a, Adsl, Zfp612,
Prmt7, Rangap1, Srd5a1, Saal1, Actr8, Zfp273, Smndc1, Ccdc97, Urod, Pyroxd1, Gstm4, Glod4, Cbln3, Ccdc150, Reg4, Rps27l, Ate1, Ppdpf, Zfp1006, Hsph1, Ppil3, Gm43552, Zbtb6, Stn1, Eif4g3,
Hnrnpc, Rftn1, Igbp1, Atp6v0e, Ints12, Tcf7, Ndufaf8, Bicd2, Casp8ap2, Wdr31, Efcab9, Cep76, Adipor2, Dda1, Specc1, Cbll1, Ptpn21, Clpp, Clcn7, Ehd3, Ccpg1, Calm1, Pms2, Bid, Pnpo,
Ubl5, Zfp607b, Jakmip3, Shq1, Dnajc9, Nipbl, Gm29609, Atp11c, Nol8, Ptpn23, Rer1, Tial1, Mamdc4, Hrh3, Mrpl32, Mtmr14, Top3b, Gcfc2, Foxm1, Nprl3, Kif9, Psmd7, Ddx50, Clcn6, Aptx,
Tnpo1, Mgst2, Wdr74, Obi1, Usp16, Serinc5, Krr1, R3hcc1, Cmc1, Snrpd1, Bbs4, Zdhhc5, Sgo1, Yju2, Slc10a3, Cct2, Wasf1, Ppp1r9b, Rexo5, Myh10, Insig2, Ears2, Med22, Csnk2a1, Atp5pf,
Tmem209, Coa6, Ccnt2, Gpatch4, Bnip3l, Ufsp2, Nup205, Gtf2f1, Rpl26, Sbds, Gm10722, Zfp637, Ftsj3, Scg2, Parp10, Kif16b, Ercc2, Polr3b, Pcmtd2, Atp5me, Vrk1, Mrtfa, Trim44, Cnot4, Vps9d1,
Pdcd6, Vhl, Rap2c, 1500011B03Rik, Ppwd1, Zfp202, Arhgef2, Impa1, Poln, Brd8, Rc3h2, Naa12, Rrp8, Hspa5, Kctd18, Styx, Ddx18, Rtf2, Derl2, Rfwd3, Plxnb3, Ankrd24, Tor1a, Fkbp8, Dpm1,
Mrpl19, Ascc2, Gxylt1, Ero1b, Tmco2, Gtf2h2, Rab39a, Pde4dip, Bin1, Ythdf3, Pih1d1, Ift57, Fam216a, Slc25a15, Zfp935, Ern1, Nle1, Zc3h12a, Mccc1, Tomm22, Acot13, Dcun1d2, Ncdn, Pfdn4, Aurka,
Frs2, Lap3, Thoc6, Aven, Fam185a, Senp2, Zfp1, Hsd17b12, Dgat1, Cox4i1, Sumo2, Zbtb49, Tssc4, Zfp938, Fam120b, Gpatch8, Rpl4, Ppp2cb, Appl1, Atxn7l3b, Serinc1, Aatk, Alg13, Cenpe, Bloc1s4,
Ino80e, Rfx1, Tomm34, Taf7, Nf2, Tmem138, Vps53, Nhlrc3, Rpl36a, Utp20, Ehmt1, Ing3, Pdcd6ip, Mterf4, Msh6, Fen1, Rab3gap2, Smim14, Cox7a1, Usp37, Arnt, Myo9b, Cstf2, Rprd1b, Natd1,
Supt4a, N4bp2l2, Copa, Numbl, Vgf, Rexo2, Hps4, Dpp3, Pcx, Napepld, Xpot, Zscan2, Zfp3, Carf, Rpl22l1, Gm14305, Ebag9, Pskh1, Cdc42bpa, Rpl5, Zer1, Btbd1, Slc25a25, Pacrg, Sars2,
Stat6, Vps50, Zbtb48, Sf3b6, Slc38a10, Cert1, Nucb1, Sugp2, Bloc1s3, Bag6, Tmed2, Hace1, Zfp653, Dhcr7, Wrn, Nrbf2, Dagla, Gmeb1, Heatr1, Syncrip, Msh3, Stoml2, Mocs2, Prkd2, Icam1,
Kyat1, Shank1, Cenpk, Atp6v1g2, Pcmt1, Sdhc, L3mbtl2, Nhlrc1, Isg20l2, Ptrh1, Cib1, Cox7c, Ubac2, Suds3, Ubqln4, Prps1l3, Nfkbie, Atg4c, Zfp740, Mcee, Morc3, Septin2, Snupn, Mib2, Dcaf17,
Mrps10, Cipc, Polr1h, Tmem59, Hgh1, Aasdh, Fgfr1op2, Prpf4, Smc5, Sccpdh, Pigq, Prkx, Ccnh, Pgap6, Neurl4, Rab12, Rnf20, Sdhaf3, AW554918, Rpl3, Nutf2, Mtfr2, Zfp36, Rbm45, Supt20,
Arpp19, C1qc, Ift88, 6430550D23Rik, 2810408A11Rik, Pcnt, Tmem216, Arhgef6, Syngr4, Ppil2, Thrap3, Rhoh, Gcc1, Zfp692, Zfp414, Atp6v0b, Dennd6b, Zfp644, Becn1, Btf3l4, Supv3l1, Ubxn4, Tec, Zfp422, Gtf2b,
Mta2, Stpg2, Cflar, Lilrb4b, Spryd3, Zbtb17, Pym1, Rars1, Slc36a4, Lsm5, Sco2, Wdr83os, Cycs, Gls, Trim56, Atp5mj, Wnk1, Yipf1, Sec23ip, Gm6658, Celf1, Soat2, Zfp810, Nkap, Ak3,
Stx12, Pofut2, Zyx, Rpl37, Rab11b, Eef1akmt2, Ms4a7, Brd9, Myo18a, Smim29, Npc2, Tmem260, Cog2, Zkscan6, Rxrb, Prcc, Cdca8, F8a, Inpp5e, Trmt44, Ssu72, Zfp24, Adam33, Wipf2, Nkrf,
Txndc12, Nedd9, Psma5, Zkscan3, Emc7, Polr1f, Guk1, Fis1, Lonp1, Glb1, Pigo, Prkag2, Uap1, Erbin, Knstrn, Polr1e, Ndufs8, Slc25a11, Myl12a, Slc50a1, Lman2, Efcab7, Cchcr1, Phrf1, Etv6,
Snx4, Drc10, Nrxn2, Abtb1, Gpn2, Cltc, Med27, Mff, Rnmt, Tstd2, Ppil4, Daam1, Alg10, Nsa2, Cntd1, Eci1, Gde1, Ntan1, 2610021A01Rik, Fibp, Ap1s2, Tcirg1, Fam174c, Dus2, Rnf114,
Mms19, Spg21, Terb1, Tirap, Cd53, 3110070M22Rik, Gpbp1, Dgcr8, Zfp362, Plekhf2, Dhx8, Hspbap1, Nfkbil1, Fam234a, Rsbn1l, Tnpo2, Fdft1, Slc35b1, Gm20695, Cops5, Usp34, Grb2, Bfar, Tmbim1, Rrp9,
Tmc8, Abhd13, Fyttd1, Kifbp, Sdhd, Smarcad1, Lars2, Synj2bp, Zc3h18, Ric8b, Aen, Hnrnpr, Fkbpl, Cfdp1, Rbm12b2, Golm2, Pdap1, Slc60a2a, Hook3, Ly6g6d, Cdc25a, Pex26, Tcerg1, Rpl14, Pdrg1,
Phf13, Mrto4, Iqck, Zbtb33, Elof1, Babam2, Zfand2a, Qars1, Rlbp1, Cyb5rl, Cebpz, Mrps16, Rnf126, Rpl10, Asb6, Lrrc8c, Zfp429, Atpaf1, Mphosph8, Dynlrb2, Dazap1, Pctp, Ikbkb, Uqcc6, Eaf1,
Pus3, Dner, Snx19, Wdr37, Nfkb2, Pex3, Zhx1, Dnah7a, Bacc1, Rdh14, Slc7a6, Pop5, Garin5a, Hars1, Kri1, Rpl27, Parn, Serinc4, Sar1a, Prr13, Usp42, Ccdc181, Ndufc2, Glrx5, Vps35,
Pcca, Cc2d1a, Golga2, Stk11ip, Traf2, Ehd1, Vcp, Pcgf1, Itpripl2, Daxx, Ubqln1, B4galt3, Trip12, Smim13, Dis3l2, Mrpl11, Edf1, Psmc5, Tsr1, Zfp35, Commd1, Hycc2, Rbck1, Prorsd1, Rbsn,
Tmed7, Csf2rb2, Parpbp, Odf2l, Ppp1r12b, Dync1i2, Rfesd, Ppp2r1b, Rap2a, Ift52, Ccdc28a, Wdr91, Prim2, Poldip3, Mrps27, Cblb, Acin1, Tmod3, Ifih1, Sdr39u1, Uba1, Cyren, Fem1b, Cox14, Nopchap1,
Creb3, Nhlrc2, Diablo, Cd68, Mzt2, E4f1, Mapk1ip1l, Enox2, Brd10, Ss18l1, Asnsd1, Clp1, Rnf168, Rac2, Ccdc91, Nfkbid, Tmem175, Polr2f, Atg16l1, Pigk, Ormdl1, Ctnnd1, Cryzl1, Zfp128, Ddb1,
Polr2b, Cdc26, Ttc17, Coq7, Acad8, Rps3a1, Or13n4, Dnajb1, Hspe1, L3hypdh, Egln2, Als2cl, Ptcd1, H3-3a, Eif2ak1, Zfp383, Atp5f1d, Cage1, Setd5, Rbbp7, Mpdu1, Psmb5, Hibch, Naf1, Cep170,
Rps13, Spata2, Abi2, Zfp568, Snrpd2, Asic3, Ccnd3, Ints9, Prm2, Slfn2, Gtf2h3, Tbc1d1, Cep112, Mtif3, Rpp14, Snrpa1, Abhd17a, Ube2j2, Brms1l, Tk2, Mcl1, Rnf135, Itsn2, Pex5, Neu3,
Zbtb35, Hist1h2ap, Mis12, Creg1, Cdadc1, Bpnt2, Rheb, Klhdc3, Iscu, Aak1, Npat, Foxa3, Fgd6, Mrpl43, Smarca5, Nedd1, Tbc1d19, Rpl19, Actr6, Esyt2, Nr2c2ap, Klhl18, Rad17, Dele1, Stip1,
Cyp7b1, Zcchc14, Mlec, Gm10644, Zfhx2, Mtx2, Scrib, Pafah1b2, Miip, Gon7, Gpr65, Dpf1, Mutyh, Mcts1, Arf1, Alg3, Klf5, Zdhhc4, Ulk3, Siral2, Rbm25, Gsk3a, Plekha2, Dynlt4, Slc25a44,
Snu13, Ccdc137, Mospd1, Slc35a3, Rpn1, Fam8a1, Tpd52, Cep83, Gcn1, Srrt, Lig4, Zfp275, Smg8, Mid1, Htatip2, Itfg1, Commd8, Marf1, Zfp719, Zfp11, Nek11, Rwdd3, Ptpn1, Or8b37, Cryz,
Mks1, Rpgrip1l, Rdm1, Hmgn1, Pbx4, Fip1l1, Gimap6, Ttll11, Zfp655, Acsf3, Cfap61, Scyl2, Psmd8, Ube2i, Ifnar1, Cep250, Dennd10, Ctxn2, Htra2, Tmed8, Ap1s1, Dnlz, Vma22, Pknox1, Dusp19,
Osbp2, Laptm5, Cenpf, Gpaa1, Rpl22, Qtgal, Prkn, Dym, Ddx3x, Pias4, Gart, Chd8, Tm9sf2, Fubp1, Use1, Or51aa5, Nmt2, Rad52, Gm28778, Xpr1, Zcchc7, Fastkd2, Paxx, 1110004F10Rik, Zswim3,
Metap2, Zfp91, Dnal4, Vps26c, Itga9, Pygo2, Mindy1, Fbll1, Pqbp1, Cmtm3, Smad2, Kiss1r, Smim7, Las1l, Armc10, Rps19, Aco1, Melk, Tbce, Them4, Strn3, Tmem87b, Cnih1, Ndufa9, Tpmt,
Usp40, Plekhm1, Smarcc1, Trim21, P4hb, Vti1a, Zfp142, Kdm1b, Trap1, Gmfg, Zfr, Stx4a, Sptbn4, Mia3, Chid1, Nhp2, Hdac1, H4c1, Ciao3, Igkv16-104, Stxbp5l, Rnf167, Selenoo, Irf3, Rad51d,
Nup188, Hcfc2, Rnaset2b, Mrpl10, Bysl, Ndufb4, Aar2, Bcdin3d, Mbd4, Pfdn2, Clpb, Kctd10, Dhx36, Trub1, Armc9, Abhd2, Eif2s3y, Trak2, Tubgcp6, Pef1, Cct8, Oxgr1, Nub1, Uspl1, Sfswap,
Katnal1, Gm42688, Gpatch3, Hexb, Tyw1, Zfp408, Mindy4, Foxn2, Polr2c, Tpst1, Rcan1, Itgb1, Siah1b, Cdkl2, Rab1b, Slf1, Hdgfl2, Gemin2, Cyp4a32, Rhbdd2, Septin10, Stx18, Rabl3, Tmem240, Mcf2l
